Gene set: RNA catabolic process
Species: Homo sapiens
Database: Harmonizome dataset GO Biological Process Annotations 2025
Description: The chemical reactions and pathways resulting in the breakdown of RNA, ribonucleic acid, one of the two main type of nucleic acid, consisting of a long, unbranched macromolecule formed from ribonucleotides joined in 3',5'-phosphodiester linkage. (Gene Ontology, GO_0006401)
Link: http://amigo.geneontology.org/amigo/term/GO:0006401
Set type: biological process
Association: gene-biological process associations from curated gene annotations
Measurement: association by literature curation

Genes (80):
- AGO3 (argonaute RISC catalytic component 3)
- AGO4 (argonaute RISC component 4)
- ANG (angiogenin)
- C1QBP (complement C1q binding protein)
- CNOT10 (CCR4-NOT transcription complex subunit 10)
- DBR1 (debranching RNA lariats 1)
- DCP2 (decapping mRNA 2)
- DEDD2 (death effector domain containing 2)
- DICER1 (dicer 1, ribonuclease III)
- DIS3 (DIS3 exosome endoribonuclease and 3'-5' exoribonuclease)
- DIS3L (DIS3 like exosome 3'-5' exoribonuclease)
- DIS3L2 (DIS3 like 3'-5' exoribonuclease 2)
- DNA2 (DNA replication helicase/nuclease 2)
- DXO (decapping exoribonuclease)
- ELAC2 (elaC ribonuclease Z 2)
- ERN1 (endoplasmic reticulum to nucleus signaling 1)
- ERN2 (endoplasmic reticulum to nucleus signaling 2)
- EXOSC1 (exosome component 1)
- EXOSC10 (exosome component 10)
- EXOSC2 (exosome component 2)
- EXOSC3 (exosome component 3)
- EXOSC4 (exosome component 4)
- EXOSC5 (exosome component 5)
- EXOSC6 (exosome component 6)
- EXOSC7 (exosome component 7)
- EXOSC8 (exosome component 8)
- EXOSC9 (exosome component 9)
- FEN1 (flap structure-specific endonuclease 1)
- GRSF1 (G-rich RNA sequence binding factor 1)
- HNRNPD (heterogeneous nuclear ribonucleoprotein D)
- HSPA1A (heat shock protein family A (Hsp70) member 1A)
- HSPA1B (heat shock protein family A (Hsp70) member 1B)
- ISG20 (interferon stimulated exonuclease gene 20)
- LIN28A (lin-28 RNA binding posttranscriptional regulator A)
- LIN28B (lin-28 RNA binding posttranscriptional regulator B)
- LSM2 (LSM2 homolog, U6 small nuclear RNA and mRNA degradation associated)
- LSM5 (LSM5 homolog, U6 small nuclear RNA and mRNA degradation associated)
- LSM6 (LSM6 homolog, U6 small nuclear RNA and mRNA degradation associated)
- METTL16 (methyltransferase 16, RNA N6-adenosine)
- MTREX (Mtr4 exosome RNA helicase)
- NANOS2 (nanos C2HC-type zinc finger 2)
- NCBP1 (nuclear cap binding protein subunit 1)
- NSUN4 (NOP2/Sun RNA methyltransferase 4)
- NUDT12 (nudix hydrolase 12)
- NUDT16 (nudix hydrolase 16)
- NUDT16L1 (nudix hydrolase 16 like 1)
- PABPC4 (poly(A) binding protein cytoplasmic 4)
- PARN (poly(A)-specific ribonuclease)
- PNPT1 (polyribonucleotide nucleotidyltransferase 1)
- PPP1R8 (protein phosphatase 1 regulatory subunit 8)
- PYDC1 (pyrin domain containing 1)
- RBM7 (RNA binding motif protein 7)
- RIDA (reactive intermediate imine deaminase A)
- RNASE2 (ribonuclease A family member 2)
- RNASE3 (ribonuclease A family member 3)
- RNASE6 (ribonuclease A family member 6)
- RNASEH1 (ribonuclease H1)
- RNASEH2A (ribonuclease H2 subunit A)
- RNASEH2B (ribonuclease H2 subunit B)
- RNASEH2C (ribonuclease H2 subunit C)
- RNASET2 (ribonuclease T2)
- SIDT2 (SID1 transmembrane family member 2)
- SLFN12 (schlafen family member 12)
- SLFN13 (schlafen family member 13)
- SLFN14 (schlafen family member 14)
- SND1 (staphylococcal nuclease and tudor domain containing 1)
- SUPV3L1 (Suv3 like RNA helicase)
- TENT4B (terminal nucleotidyltransferase 4B)
- TRIR (telomerase RNA component interacting RNase)
- TUT4 (terminal uridylyl transferase 4)
- WDR82 (WD repeat domain 82)
- XRN1 (5'-3' exoribonuclease 1)
- XRN2 (5'-3' exoribonuclease 2)
- YTHDF2 (YTH N6-methyladenosine RNA binding protein F2)
- ZC3H12A (zinc finger CCCH-type containing 12A)
- ZC3H4 (zinc finger CCCH-type containing 4)
- ZCCHC8 (zinc finger CCHC-type containing 8)
- ZFP36 (ZFP36 zinc finger CCCH-type)
- ZFP36L2 (ZFP36 like 2 zinc finger CCCH-type)
- ZPR1 (ZPR1 zinc finger)
